# regulation of mitochondrial DNA metabolic process

Organism: Mus musculus
Source: Gene Ontology annotations
Aspect: biological process
Evidence codes: IEA electronic annotation; ISO sequence orthology

Any process that modulates the frequency, rate or extent of mitochondrial DNA metabolic process.

Genes annotated directly (2):
- Mpv17 (MpV17 mitochondrial inner membrane protein): involved in, ISO
- Stox1 (storkhead box 1): involved in, IEA; ISO

Further genes annotated to more specific terms (6):
Mtnap1 Mettl4 Ssbp1 Atg7 Endog Lig3

Identifier: GO:1901858
Synonyms: regulation of mitochondrial DNA metabolism; regulation of mtDNA metabolic process; regulation of mtDNA metabolism
Parent terms: is a regulation of DNA metabolic process
Regulates: regulates mitochondrial DNA metabolic process
Child terms with annotated genes: regulation of mitochondrial DNA replication (6); negative regulation of mitochondrial DNA metabolic process (2); positive regulation of mitochondrial DNA metabolic process (3)
